Relations of Homo sapiens PLEKHA8P1 in curated interaction databases, through Pathway Commons

PLEKHA8P1 interacts with PLEKHA8 (IntAct/BioGRID) [PMID 26186194, 28514442, 33961781].